Organism: Homo sapiens
Source: DisGeNET, all sources
Class: Finding

Score 0.1 to 0.3 (6):
BMP2 BMPR1B HOXA13 TRPS1 GDF5 TGDS

Disease: Ulnar deviation of the 2nd finger
UMLS: C1844891
